# P-type calcium transporter activity

Organism: Aspergillus nidulans FGSC A4
Source: Gene Ontology annotations
Aspect: molecular function
Evidence codes: IBA biological aspect of ancestor; IEA electronic annotation

Enables the transfer of a solute or solutes from one side of a membrane to the other according to the reaction: ATP + H2O + Ca2+(in) = ADP + phosphate + Ca2+(out).

Genes annotated directly: enables, IBA; IEA (7):
- ANIA_02827 (uncharacterized protein)
- ANIA_05088 (cation-translocating P-type ATPase)
- ANIA_05743 (calcium-transporting ATPase)
- pmcA (calcium-transporting ATPase pmcA)
- pmcB (calcium-transporting ATPase pmcB)
- pmcC (putative calcium transporting ATPase (Pmc1))
- pmr1 (Ca(2+)/Mn(2+)-transporting P-type ATPase PMR1)

Identifier: GO:0005388
Synonyms: ATP-dependent calcium transmembrane transporter activity; calcium transmembrane transporter activity, phosphorylative mechanism; calcium transporting ATPase activity; calcium-transporting ATPase activity
Parent terms: is a calcium ion transmembrane transporter activity; is a P-type ion transporter activity; is a ATPase-coupled monoatomic cation transmembrane transporter activity
